P2X purinoceptor 4 (P2RX4)
Therapeutic Target Database, clinical trial target

Gene: P2RX4
Synonyms: P2X4; P2RX4
Class: ATP-gated P2X receptor cation channel
Function: Receptor for ATP that acts as a ligand gated ion channel. This receptor is insensitive to the antagonists PPADS and suramin.

Drugs by highest clinical status
Investigative: MRS-2160 (inhibitor)
